Organism: Caenorhabditis elegans
Source: Alliance of Genome Resources disease annotations
Evidence codes: IEA electronic annotation

Associated genes (1):
- polg-1 (DNA-directed DNA polymerase): implicated via orthology, IEA based on POLG (Hsa)

Disease: sensory ataxic neuropathy, dysarthria, and ophthalmoparesis
A mitochondrial metabolism disease characterized by mitochondrial dysfunction resulting in adult onset of sensory ataxic neuropathy, dysarthria, and progressive external ophthalmoparesis that has material basis in homozygous or compound heterozygous mutation in POLG on 15q26.1.
Identifier: DOID:0111276
Synonyms: ataxia neuropathy spectrum; ATAXIA NEUROPATHY SPECTRUM DISORDERS; autosomal recessive sensory ataxic neuropathy with mitochondrial DNA deletions; EPM5; MIRAS; mitochondrial recessive ataxia syndrome
Parent terms: is a autosomal recessive disease; is a motor peripheral neuropathy; is a ophthalmoplegia; is a mitochondrial metabolism disease; is a progressive myoclonus epilepsy; is a Dysarthria
